Organism: Homo sapiens
Source: Harmonizome dataset DGIdb Drug Targets 2026
Set type: drug
Association: protein-drug associations by data aggregation and curation
Measurement: association by data aggregation

Genes (17):
- PDYN (prodynorphin)
- PER1 (period circadian regulator 1)
- SYP (synaptophysin)
- HMOX2 (heme oxygenase 2)
- ITGAM (integrin subunit alpha M)
- NR4A1 (nuclear receptor subfamily 4 group A member 1)
- LPAR2 (lysophosphatidic acid receptor 2)
- OPRM1 (opioid receptor mu 1)
- F2R (coagulation factor II thrombin receptor)
- GCG (glucagon)
- CCKBR (cholecystokinin B receptor)
- GRM1 (glutamate metabotropic receptor 1)
- TBXA2R (thromboxane A2 receptor)
- CCR2 (C-C motif chemokine receptor 2)
- GRIN1 (glutamate ionotropic receptor NMDA type subunit 1)
- MAPK14 (mitogen-activated protein kinase 14)
- DRD2 (dopamine receptor D2)

Gene set: MORPHINE SULFATE
Link: https://dgidb.org/results?searchType=drug&searchTerms=MORPHINE SULFATE
